Pseudovaginal Perineoscrotal Hypospadias
Homo sapiens, Harmonizome dataset CTD Gene-Disease Associations

46, XY disorder of sex development (DSD; see this term) due to 5-alpha-reductase 2 (SRD5A2) deficiency is a disorder of sex development due to a defect in testosterone (T) metabolism resulting in incomplete intrauterine masculinization. Patients present an ambiguous external genitalia which varies from a female with a blind vaginal pouch to a fully male phenotype with pseudovaginal posterior hypospadias (see this term) or only micropenis. (Orphanet Rare Disease Ontology, Orphanet_753)

Link: http://ctdbase.org/detail.go?type=disease&acc=MESH:C535830
Set type: disease
Association: gene-disease associations by manual literature curation
Measurement: association by literature curation

Genes (1):
- SRD5A2 (steroid 5 alpha-reductase 2)
